Organism: Mus musculus
Source: UniBind robust binding sites (part 1 of 2)
Method: ChIP-seq peaks with a well-placed motif match, within 1000 bases of a transcription start site; from most of the collection's experiments

Genes with a site, most supported first (3822):
Tcea1, Bivm, Gm17767, Gm29453, Rpe, Gm38218, ENSMUSG00000099707, ENSMUSG00000094655, Ugt1a5, Gm28086, Agxt, Gin1, Relch, Pign, ENSMUSG00000100457, Gm29454, Dbi, 3110009E18Rik, Dars1, Pm20d1, Rbbp5, 6030442K20Rik, Nav1, Zfp281, Platr23,
ENSMUSG00000097113, Cfhr2, Gm37777, Gm29529, Stx6, Cenpl, Dars2, F5, Gm16548, Sft2d2, Pou2f1, Gm26665, Nr1i3, Alyref2, ENSMUSG00000091993, ENSMUSG00000094668, Crp, Apcs, Tfb2m, Cnst, Coq8a, Psen2, Gm38293, Mtarc1, Eprs1,
ENSMUSG00000097261, Gm2061, Hbs1l, Vnn3, Cd164, Sesn1, Armc2, 1700016J18Rik, Gm35028, Nrbf2, Arid5b, Cabcoco1, Vpreb3, ENSMUSG00000095615, Apba3, Mrpl54, Hmg20b, Fzr1, Nfic, Cry1, Actr6, ENSMUSG00000098526, ENSMUSG00000099307, Rmst, Ntn4,
Nr2c1, ENSMUSG00000111923, Lin7a, Pawr, Bbs10, ENSMUSG00000112246, Atxn7l3b, Gns, Gm36041, Gm47837, Avil, A730063M14Rik, Os9, Gm23819, Spryd4, Cnpy2, Mmp19, Nudcd3, A730071L15Rik, Pno1, Dnaaf10, Meis1, ENSMUSG00000086725, Mat2b, Gm16170,
Sec24a, Gm39822, Faxdc2, Zfp39, ENSMUSG00000086063, Tmem11, Gm12278, Cenpv, Stx8, Cfap52, Chrnb1, Pfn1, Tlcd2, Fam222b, Nek8, Tlcd1, Gm3948, Vtn, Brip1, Brip1os, ENSMUSG00000085972, Dynll2, Mrps23, Pcgf2, Fbxl20,
Stat5b, Plekhh3, G6pc1, Gm52986, 2410004I01Rik, Gm22378, Wipi1, Sox9, H3f3b, Ccdc40, Tbc1d16, Tspan10, Sirt7, Mir6936, Dtnb, Iah1, Gm17746, Gm47705, Hbp1, Gm33308, Dock4, Zfp277, Gm6316, 4930404H11Rik, Gm7985,
Dhrs7l, Fntb, Churc1, Zfyve1, Rbm25, Gm29361, Acot1, Fcf1, Arel1, Ift43, Gm40893, Dglucy, Serpina1c, Crip2, Gm8784, Lyst, ENSMUSG00000081191, ENSMUSG00000104608, C230035I16Rik, H4c8, Gm11335, ENSMUSG00000114247, Gm10790, Tbc1d7, Spin1,
Gm37872, Faf2, F12, Slc25a48, Smad5, ENSMUSG00000098328, ENSMUSG00000098614, ENSMUSG00000098732, Dapk1, Rps23, Fam151b, Mtx3, Homer1, Gm41030, ENSMUSG00000042590, Smim15, Gm15324, Il6st, Mocs2, Tmem267, 3110070M22Rik, Atxn7, Thoc7, Gm48163, Gm35164,
Itih1, Mbl1, Ndrg2, Zfhx2, Eef1akmt1, 1700039M10Rik, Gata4, Bnip3l, Bmp1, Lpar6, Serp2, Nup155, Nadk2, Prlr, Amacr, Tars1, Retreg1, Otulin, Eif3h, A1bg, Gm27153, Cpsf1, Eif3d, Gcat, Pla2g6,
Slc25a17, Rangap1, Gm19267, Cyp2d38-ps, Ttc38, Arsa, Gm18890, ENSMUSG00000077443, Cbx5, Hnrnpa1, Naa60, Gm20695, Nmral1, Mgrn1, Snx29, Septin5, Chrd, Thpo, Dnajb11, Tbccd1, C730014E05Rik, Bcl6, Gm37419, ENSMUSG00000092545, Lsg1,
Fyttd1, Rubcn, Gm23080, Gsk3b, Poglut1, ENSMUSG00000102344, ENSMUSG00000088249, ENSMUSG00000116993, Gm32624, Hunk, 1810053B23Rik, Setd4, Rgmb, Lnpep, Gm5092, Tedc2, Snrpc, Fkbp5, ENSMUSG00000117007, ENSMUSG00000098994, Pim1, Gm26885, Cbs, Zfp871, ENSMUSG00000091968,
Pfdn6, Wdr46, Cfb, Mdc1, Adgrf5, Rpl36, Gm49932, Tgif1, Gm9320, ENSMUSG00000117375, ENSMUSG00000117446, Gm30117, 2010106C02Rik, Mcfd2, Fbxo11, Crem, Cul2, Mtpap, Rab18, Gm7523, Cabyr, Trappc8, Fhod3, ENSMUSG00000054745, Lims2,
Stard4, Etf1, ENSMUSG00000065145, Ndfip1, Arhgap26, ENSMUSG00000117780, Gramd2b, Nars1, ENSMUSG00000118017, Neat1, Tm7sf2, Snora57, 1810009A15Rik, Mir5136, Gm49416, Prpf19, Mrpl16, Psat1, C730002L08Rik, Tmc1, Gm50136, Ermp1, Fas, Cyp2c67, Cyp2c68,
Cyp2c69, Cyp2c54, Cyp2c70, Pi4k2a, Loxl4, Cpn1, Sema4g, Gm50196, Sh3pxd2a, Pdcd4, Zdhhc6, Vti1a, Vwa2, Ablim1, Mir5623, ENSMUSG00000025783, Gm37851, Mindy3, Hnmt, Entpd8, Brd3os, Spout1, AI182371, Gm43128, Tnfaip6,
ENSMUSG00000087040, Acvr1, Upp2, Rbms1, Ifih1, Gm37159, Nostrin, Dcaf17, Mettl8, Zfp385b, Serping1, Ssrp1, P2rx3, Fnbp4, Cry2, Gm13885, Gm23814, Foxa2, ENSMUSG00000109877, Cep250, Ergic3, 6430550D23Rik, Rbl1, Plcg1, Zmynd8,
ENSMUSG00000093063, Aurka, Cstf1, Rae1, Uckl1, ENSMUSG00000103881, Zfhx4, Rbis, Ca3, Cp, Slc2a2, Larp1b, Platr4, D3Ertd751e, Sclt1, ENSMUSG00000085174, Gm8109, Mbnl1, Nmd3, Tmem144, Tdo2, Insrr, Ntrk1, Lmna, Mtx1,
Prpf3, Gm26594, Bola1, H2ac21, Gm15444, ENSMUSG00000106431, Polr3gl, Pdzk1, Cd160, Gm43073, Pde4dip, Gm43256, A630076J17Rik, Gstm6, Atxn7l2, Prpf38b, Extl2, Gm43542, Gm42664, Bcar3, Adh6-ps1, Eif4e, Mir1956, Gtf2b, ENSMUSG00000064960,
Dnase2b, Uox, Acadm, Cyp7a1, Rad54b, Nbn, Akirin2, C9orf72, ENSMUSG00000084828, Aco1, Rigi, Smu1, Kif24, Nudt2, Dnajb5, Vcp, Ccdc107, Rmrp, ENSMUSG00000086205, Baat, Mexis, Elp1, Abitram, Hsdl2, Mup3,
ENSMUSG00000085404, Ambp, Mir455, Ptprd, Lurap1l, Nfib, Ccdc171, Fggy, ENSMUSG00000085710, Atg4c, Pgm1, E130102H24Rik, C8a, Plpp3, Czib, Gm12737, Osbpl9, Eps15, Gm12808, Faah, Nsun4, Mast2, Rlf, ENSMUSG00000086153, Snip1,
Map7d1, Rnf19b, S100pbp, Ccdc28b, Tmem222, Rap1gap, Rap1gapos, Pramel12, Gm13156, Masp2, ENSMUSG00000082140, Rer1, Morn1, Krit1, Ankib1, Akap9, Srpk2, Selenoi, Slc30a3, Slc4a1ap, Supt7l, Ppp1cb, Gm43312, Gm42848, Rgs12,
Ablim2, Zbtb49, Lyar, Slc2a9, ENSMUSG00000105442, 5033403H07Rik, Gm43289, Gm43323, Fryl, Fip1l1, Ugt2b1, Ugt2b36, Gm42604, ENSMUSG00000098711, Grk3, Gm42161, Lhfpl7, Triap1, Gatc, Mapkapk5, Adam1a, Gm42878, Kdm2b, A930024E05Rik, Kntc1,
Rsrc2, Vkorc1l1, Gm42882, Hip1, Mospd3, ENSMUSG00000105408, Mepce, Zcwpw1, Zscan21, ENSMUSG00000087248, Gm43037, Ubl3, ENSMUSG00000106899, Gm43598, Asb4, Gm8428, Tspan12, Gm30270, Aass, Cald1, Creb3l2, Gm23010, Casp2, Epha1, Pdia4,
ENSMUSG00000040078, Sec61a1, Klf15, ENSMUSG00000108574, Foxp1, Pparg, Washc2, 9530062K07Rik, Slc6a12, Gm5112, Phb2, Emg1, Tpi1, 9330179D12Rik, Pzp2, Borcs5, Aebp2, Gm44013, Slco1a7, C2cd5, Bmal2, Zfp78, Sult2a8, Obox4-ps1, Ccdc9,
Zfp574, Rab4b, Psmc4, Hnrnpl, Gm44702, Zfp27, Mir7668, Lsr, Fam187b, Gm35611, Klk1b4, Emc10, Garin5a, Hsd17b14, Ldha, Trpm1, Ttc23, Arrdc4, Arpin, 2900076A07Rik, Zfand6, Thrsp, Omp, Emsy, Gm44975,
P2ry2, Stk33, 1700095J03Rik, Polr3e, Aqp8, Gm21957, Kdm8, Sephs2, Zfp689, B130055M24Rik, Prr14, ENSMUSG00000099579, Gm21974, Vkorc1, Sec23ip, Gm44672, Tacc2, Btbd16, ENSMUSG00000050189, Acadsb, Ikzf5, ENSMUSG00000110282, Spef1l, Or13s1-ps1, Taldo1,
Igf2, Pnpla6, Rps23rg1, Evi5l, Naxd, Ap3m2, ENSMUSG00000054822, Dctn6, Gm35520, Trmt9b, B430010I23Rik, Gm30931, Spcs3, Sh2d4a, Slc25a42, Fkbp8, Kxd1, Zfp709, Smad1, Il15, Asf1b, Gm10644, Gadd45gip1, Trir, Cfap20,
Setd6, Ciao2b, Pskh1, Pla2g15, Hp, Cog4, Sf3b3, Fcsk, Glg1, Hsd17b2, Mbtps1, Zc3h18, Aprt, Gm24459, Dync2h1, ENSMUSG00000097439, Kank2, Swsap1, Zfp809, Septin7, Gm29961, ENSMUSG00000110773, Apoa1, ENSMUSG00000110864, Tnfaip8l3,
Dmxl2, ENSMUSG00000074284, Cyp1a2, Rplp1, Cln6, Rab11a, Rnf111, Lipc, Cdc50a, ENSMUSG00000102406, Copb2, ENSMUSG00000051074, Mrps22, Cep70, Gm38327, Pccb, ENSMUSG00000099773, Wdr82, Hyal1, Ip6k1, 4930535L15Rik, Nicn1, Ip6k2, Uqcrc1, Gm42638,
Gm42763, Ccdc12, Gm42470, ENSMUSG00000088713, Eif1b, D830035M03Rik, Gask1a, Tfe3, Ebp, Kdm6a, Uxt, A230072C01Rik, Frmd7, Vbp1, Fam90a1b, Apoo, Zc4h2, Jpx, Pbdc1, Rtl9, Kdm5c, Gm28095, Gm7784, Gm37335, 4930521E06Rik,
Pgap1, Klf7, Kansl1l, Ikzf2, Gpr55, Gigyf2, Ugt1a1, Spp2, Gm3508, Steap3, Mgat5, Ctse, Nr5a2, Cdc73, Glrx2, Brinp3, Gm29514, ENSMUSG00000100551, Gm37622, Gm37578, Vamp4, Myoc, Fmo1, Gm32569, Uhmk1,
4930500M09Rik, Gm31728, Aida, Brox, Gm37929, Lamb3, Cnksr3, Arfgef3, Gm32926, Gm48386, Taar1, ENSMUSG00000110830, Rsph4a, ENSMUSG00000111055, Cep57l1, Gm16128, ENSMUSG00000111941, Gpx4, Sf3a2, Plekhj1, Hal, Gm35722, Csrp2, ENSMUSG00000097185, Rab3ip,
ENSMUSG00000112627, Naca, Gal3st1, Gck, Gm11967, Upp1, ENSMUSG00000055010, ENSMUSG00000084307, Zfp354a, Irf1, Rapgef6, Pemt, Gm12265, Flii, Mief2, Mir5100, Polr2a, Med11, Ift20, Gm44787, Akap1, Rsad1, Osbpl7, Gm11574, Thra,
Krt222, Kansl1, Cep95, Gm11714, Cog1, Nat9, Slc38a12, Kctd2, Atp5pd, Cbx8, Npb, ENSMUSG00000111889, 5033421B08Rik, Sntg2, Atxn7l1, F730043M19Rik, Nemf, Vcpkmt, Actn1, Gm47766, Gm30025, 1700052I22Rik, Zfp410, Gm47484, ENSMUSG00000098423,
Gm8504, Sptlc2, Foxn3, Asb2, ENSMUSG00000090185, Serpina11, Zfp386, Gm28155, Fam50b, ENSMUSG00000114746, ENSMUSG00000114866, Gm47523, ENSMUSG00000089341, Pdlim7, Pcbd2, ENSMUSG00000080966, Poc5, Gm15288, ENSMUSG00000097148, Rps24, ENSMUSG00000088682, Ccser2, Cnih1, Gm48933, Tlr11,
Rem2, Haus4, Emc9, Cdadc1, Defb30, Tsc22d1, Gm48968, Dnajc15, Rictor, Ncald, Gm25093, ENSMUSG00000115200, Myh9, Mpst, Gtpbp1, Mief1, Xpnpep3, St13, Gm49419, Slc38a2, Gm38144, Slc38a4, Eif4b, Gm15859, Mrtfb,
Fgd4, Ypel1, 4632428C04Rik, ENSMUSG00000116570, Slc49a4, ENSMUSG00000102101, Mir99ahg, ENSMUSG00000098604, Arid1b, Plg, ENSMUSG00000092913, Riok2, Gm53028, ENSMUSG00000094752, Hba-ps4, Brpf3, Gm49864, Zfp811, Gm26693, Cyp4f14, Zfp763, Msh5, Polr1h, Cenpq, Mmut,
Clic5, Chaf1a, Plin3, Safb2, Safb, Nrtn, Myl12a, Lpin2, Qpct, Thumpd2, ENSMUSG00000063087, Aqp4, ENSMUSG00000091842, Ube2d2a, Hars1, Hars2, Yipf5, Cdo1, Phax, ENSMUSG00000085977, Gm50156, Zfp516, Gm50198, Macrod1, Slc22a26,
Pabir1, 4931403E22Rik, Cstf2t, Ifit1, Ifit1bl2, ENSMUSG00000117990, Cyp2c40, Cyp2c37, Chuk, Habp2, Fhip2a, B230217O12Rik, Dclre1c, Gm37139, Dph7, Urm1, Crat, Gm16323, Swi5, Nr6a1, Gm13511, Gpd2, ENSMUSG00000054181, Gm13559, Fign,
Cdca7, Nat10, Prrg4, Haus2, Lrrc57, Tubgcp4, Zscan29, Gm22953, B2m, Shf, Shc4, Eid1, Adra2b, Snrpb, Mkks, Slx4ip, Gm56450, A930019D19Rik, Pigu, Eif6, Gm16098, Rpn2, Mroh8, Sdc4, ENSMUSG00000087684,
Gm14385, Arfgap1, Zfand1, Gm17935, Ssr3, ENSMUSG00000048916, Gm37973, Gm38313, Cct3, Tsacc, Khdc4, Gm43714, Gatad2b, Gm43743, Gm42578, Wars2, Gm43260, Ovgp1, Lamtor5, Amy1, Dbt, Snx7, Gm42994, Gimd1, Ccn1,
ENSMUSG00000097183, Syde2, Gm11856, Coq3, Tzmp1, Topors, Spag8, Mup6, Mup7, Mup10, Mup21, Prpf4, Cdc26, Angptl3, Sgip1, Tmem61, Echdc2, Pdzk1ip1, Kdm4a, Ccdc30, Rcc2, Slc25a33, Spsb1, Rpl22, Gnb1,
Gm16008, Cdk14, Dbf4, Slc25a40, Crot, ENSMUSG00000099209, Gm37153, Gm43611, Rnf32, Rab28, Qdpr, Gm43266, Klf3, Shroom3, Enoph1, Abraxas1, Gm43514, ENSMUSG00000104684, Gm26519, Dipk1a, Trafd1, Gm42020, AI480526, Ccdc62, Kmt5a,
Tctn2, Slc15a4, Gm43474, Tyw1, Epo, Gnb2, Tfr2, A430033K04Rik, Gm42504, Tecpr1, Gm43267, Cyp3a57, Smim30, 1110019D14Rik, Ube2h, 1700095J07Rik, Luc7l2, Parp12, 4930599N23Rik, Ndufb2, Gm16272, Gm49885, ENSMUSG00000098536, ENSMUSG00000098749, ENSMUSG00000099068,
Crhr2, ENSMUSG00000106152, ENSMUSG00000108260, Suclg1, Add2, Gm44292, Gm44418, ENSMUSG00000060416, Gm44117, Gm45901, Gm45217, Cacna1c, Adipor2, Mug7-ps, Necap1, Grcc10, Rnu7, Cdca3, Usp5, Gm44420, Etv6, Gm17088, Pik3c2g, Sox5, Cnot3,
ENSMUSG00000085039, Kat6b-ps2, Obox4-ps2, Sae1, Tmem160, Six5, Ercc2, Irgq, Dedd2, ENSMUSG00000108523, Zfp60, Gmfg, Samd4b, Pdcd5, Gm44573, Gtf2h1, Tjp1, ENSMUSG00000109342, Fam169b, Vps33b, Fah, Gm45039, Pak1, Tmem41b, Gm44777,
ENSMUSG00000108303, Gm45792, Ino80e, Hirip3, Mylpf, Tbc1d10b, Prss8, Mir3103, Gm44982, Rassf7, Slc67a1, Timm44, ENSMUSG00000109432, Rasa3, Gm45411, F11, Tlr3, Gm45542, Gm45244, Hpgd, Yjefn3, Upf1, Gm45762, Sntb2, Znrf1,
ENSMUSG00000110459, Gm45893, Pard3, ENSMUSG00000094086, Gm18997, Gm45730, Spc24, Usp2, Dpagt1, Dixdc1, Zc3h12c, Neil1, Anp32a, Oaz2, ENSMUSG00000074232, Gm47233, C920006O11Rik, Phip, Ibtk, ENSMUSG00000103715, Atp1b3, Gm29154, Slc25a20, Gm10030, Cmtm6,
Vill, Csrnp1, ENSMUSG00000111639, Wdr13, Steep1, Gria3, Utp14a, Cd40lg, F9, Flna, Pja1, Diaph2, Morf4l2, BC065397, Amot, Hsd17b10, Gm15261, Sgk3, Ogfrl1, ENSMUSG00000101514, Gm5099, Mstn, Satb2, Clk1, Gm8885,
Ctdsp1, Cnot9, Usp37, Zcchc2, Gm7160, ENSMUSG00000096712, Gm26048, Pappa2, Gm38126, Rc3h1, Acbd3, BC085271, 9330162B11Rik, Cr1l, Gm48727, Aldh8a1, L3mbtl3, Gm47693, Sult3a1, Rev3l, Traf3ip2os1, Zbtb24, Gm47595, Gm47615, Ank3,
Sumo3, Washc4, Utp20, Anks1b, 2310039L15Rik, Pa2g4, Ikzf4, Ormdl2, Sarnp, Gm22123, Ccdc201, Mir7671, Gm12246, Iba57, ENSMUSG00000020548, ENSMUSG00000118601, Phf23, Mnt, Chct1, Appbp2, Appbp2os, ENSMUSG00000082507, Kat7, Gm11520, Wipf2,
Kpna2, E030025P04Rik, Abca6, Map2k6, Otop3, Gm25364, Bahcc1, Gm48633, Platr19, Id2, Tspan13, Pnpla8, Gm47096, Nova1, Insm2, Gm47943, Tmed10, Gm47819, Flvcr2, Ttll5, Sel1l, Serpina1b, Mir544, Mirg, ENSMUSG00000099224,
Gm48632, Eif5, Gdi2, Akr1c19, Larp4b, ENSMUSG00000088442, Or2b28, H2ac22, ENSMUSG00000106281, ENSMUSG00000113440, Prpf4b, ENSMUSG00000113170, Nrn1, Gm48344, Rps17-ps1, Mcur1, Zfp169, ENSMUSG00000053181, Rnf44, Gm48441, Gm47585, Zfp759, Zfp729a, ENSMUSG00000114923, Zfp738,
Gm48894, ENSMUSG00000113790, ENSMUSG00000084423, Nt5el, Pde4d, Cfap20dc, 4930455B14Rik, ENSMUSG00000083606, ENSMUSG00000114967, Ccdc66, Actr8, Tspan14, Mat1a, Txndc16, Gpr137c, Gnpnat1, Rabggta, ENSMUSG00000089840, Cab39l, Setdb2, Msra, Ppp2r2a, Rhobtb2, Tgds, Dock9,
Gm48996, Eny2, Nudcd1, Apol7a, Nol12, Gm49502, Pnpla3, Mir6392, Plxnb2, Prickle1, Senp1, ENSMUSG00000097150, Gm37186, Hmox2, Anks3, Dnaaf8, Dexi, Rmi2, ENSMUSG00000087605, Gramd1c, Dppa2, Chmp2b, Gm49704, Gm49611, ENSMUSG00000116846,
Cbr3, ENSMUSG00000098733, 1600012H06Rik, Gm5165, Zfp53, Vmn2r130, Mlst8, Tekt4, Gm49838, Gm15318, Pglyrp2, Gm50038, Cyp4f15, Ager, Cyp21a2-ps, Polr1has, Ubd, Rcan2, Sult1c2, Mydgf, Clpp, Gm49909, Cebpz, Ndufaf7, Sos1,
Gm27178, Msh2, Rock1, Ttr, Gm16090, Zfp397, Zfp24, Pcdhgc4, Aldh7a1, 9030625G05Rik, Zbtb7c, Pias2, Gm21844, Zfta, Or5b94, Ifit1bl1, Gm18425, Cpeb3, Cwf19l1, Smc3, Gm50402, Gm22271, Celf2, Tubb4b, Lcn5,
Adamtsl2, Gm25541, Prrc2b, ENSMUSG00000093138, Gm38389, Hc, Cers6, Spc25, Gm13613, Map3k20, Atp5mc3, ENSMUSG00000082108, Gm13878, Oip5os1, Mertk, Slc23a2, Smim26, Phf20, Lbp, Hnf4a, Neurl2, Atp9a, Gmeb2, 2700069I18Rik, Pmp2,
Impa1, Skil, ENSMUSG00000106584, Gm22043, Gm24851, 1700007F19Rik, ENSMUSG00000104586, P2ry12, Trim2, Lrba, Gm55835, Gm45354, Psmb4, Gabpb2, Gm16740, ENSMUSG00000097041, Bcl9, Gm42819, Hsd3b8, Gm9678, ENSMUSG00000088016, Gstm1, ENSMUSG00000088185, Gm43435, Gm25501,
6330410L21Rik, ENSMUSG00000105545, Gm16559, ENSMUSG00000106515, Usp33, Gm26456, Srsf11, Lrrc40, Gm43362, Rmdn1, ENSMUSG00000085876, Mup9, Mup22, Zfp37, Ift74, Cyp2j6, Gm25124, Gpx7, Btf3l4, Cyp4a32, Tesk2, Plk3, Hyi, Hpcal4, Trappc3,
Smim12, Cnksr1, Gm12991, Gm13021, Errfi1, Pex1, Rbm48, Gm29254, Nub1, Prkag2os1, Gm42585, ENSMUSG00000087258, Gm43692, Prr14l, ENSMUSG00000081618, Bloc1s4, Gm43701, Stx18, ENSMUSG00000106538, Pgcka1, C030018K13Rik, Guf1, ENSMUSG00000107291, Snora26, Dancr,
Gm43416, ENSMUSG00000096303, Utp3, Ccng2, 4930522N08Rik, Wdfy3, Hsd17b13, Thoc2l, Gbp10, Rpl5, ENSMUSG00000095178, ENSMUSG00000086916, Gtf2i, Abhd11, Gm43493, Lamtor4, Ap5z1, Gm5300, Akr1b10, ENSMUSG00000060411, Gm14547, Gm7463, Gm38276, Clcn1, Rny1,
Fam221a, Gm44445, Mindy4, Fkbp9, Gm20536, Cnbp, ENSMUSG00000107798, ENSMUSG00000107432, Hnrnpf, Gm29509, Dcp1b, Erc1, Bid, Slc6a13, Slco1c1, Nlrp12, Leng8, D030047H15Rik, Leng9, Rpl28, Zfp579, Zfp667, Trappc6a, Bloc1s3, Apoc1,
Garre1, ENSMUSG00000108507, AI987944, Gm17102, AW146154, Gm20449, Scaf1, Klf13, Gm44553, Klhl25, Fanci, Mesp2, Tmem126b, Coa4, Or51d1, Trim30d, Usp47, Acsm3, Sgf29, 2510046G10Rik, ENSMUSG00000108402, Tspan4, Tollip, Tpcn2, Grtp1,
ENSMUSG00000099338, Lsm1, Bag4, Got1l1, Gm45458, Snx25, Gm15634, Npy1r, Psd3, Mpv17l2, ENSMUSG00000084610, Dnajb1, Yju2b, Zfp791, 1700051O22Rik, Cyld, Mir8110, Gm45363, Irx3, ENSMUSG00000046413, Gins3, Cenpt, ENSMUSG00000060019, ENSMUSG00000109868, Txnl4b,
Dhx38, Gm45733, Fanca, Gm31718, Gramd1b, Tbcel, Atp5mg, ENSMUSG00000111082, Cadm1, Fdxacb1, Cfap68, Pou2af2, Fdx1, Ubl7, Hexa, Lrrc49, Dennd4a, Gm38057, Gm27203, Gm27189, Gm16551, Gm20649, Arpp19, Lca5, Gm22717,
Gm28924, Nck1, Topbp1, Amt, Gm42432, Gpkow, Gm14636, Ube2a, Nkap, Mmgt1, ENSMUSG00000080555, Gm4989, Stard8, Chm, Gm27414, Nbdy, ENSMUSG00000109128, Atp6v1h, Vcpip1, Gm39590, Gm15818, Cops5, Cspp1, Tram2, Gm28287,
Rims1, Gm24176, Fam135a, Gm37580, Dst, Tmem131, Inpp4a, ENSMUSG00000102231, Coq10b, ENSMUSG00000103030, 1700066M21Rik, Casp8, Wdr12, Cyp20a1, Pard3b, Fastkd2, Mdh1b, Pnkd, Zfand2b, Gmppa, Ngef, Neu2, Gm25395, Gm15370, Mir6345,
Dtymk, ENSMUSG00000090277, Mcm6, ENSMUSG00000076287, Camsap2, Zbtb41, Xpr1, ENSMUSG00000089291, Pbx1, Nuf2, Cep170, ENSMUSG00000084749, Kif28, Dusp10, 1700056E22Rik, Gm38245, Gm30932, Angel2, Plekhg1, Gm30906, Aig1, Abracl, Taar8a, Stx7, Gm48084,
Gm4780, Gm47445, Gtf3c6, ENSMUSG00000065870, Snord3a, Gopc, Gm47623, Septin10, Sowahc, Gm53043, Anapc16, Ascc1, Hkdc1, Ccar1, Lrrtm3, Gm31763, Egr2, Gm33130, 2610008E11Rik, Wdr18, Gadd45b, S1pr4, Rtcb, Slc17a8, Gm34574,
Ccdc59, Mettl25, Rap1b, Tspan31, Rdh16f2, Apof, Or6c211, Gm43977, Sfi1, Ascc2, Uqcr10, Ppia, Etaa1, ENSMUSG00000086468, Commd1, Commd1b, Rtn4, Zfp62, Clk4, Vdac1, Sh3bp5l, Zfp672, Slc47a1, Zswim7, Ttc19,
C1qbp, Dhx33, Mmd, Gm11522, Cwc25, Krt27, Atp6v0a1, Mir6930, Gpatch8, Ddx42, Axin2, Gna13, Fdxr, St6galnac2, Snhg20, Cpsf3, Gm34408, Gm47374, L2hgdh, Dmac2l, 1700083H02Rik, ENSMUSG00000084463, Gm7986, Snapc1, Rps6kl1,
Serpina1d, Serpina3m, Gm47187, Dync2i1, ENSMUSG00000088475, Gm47925, H2ac14-ps, ENSMUSG00000105238, H2bc14, H4c9, ENSMUSG00000105433, Carmil1, Tubb2b, ENSMUSG00000100932, ENSMUSG00000095255, Ranbp9, Nol8, Gm48052, B4galt7, Gm47603, Zfp729b, ENSMUSG00000077337, Dmgdh, Bhmt2, Gm807,
Slc30a5, Ppwd1, Cenpk, Adamts6, Rpl21-ps4, Cep15, Gm49355, Rpl15, Kcnk5, Vcl, Gm24998, Ldb3, ENSMUSG00000083169, Tmem260, Rnase2a, Pabpn1, Amer2, Sacs, Nkx2-6, ENSMUSG00000092499, Fhip2b, Rimoc1, Gm2093, Prkaa1, Agxt2,
Fbxo43, Lrp12, Gm24751, Angpt1, ENSMUSG00000097805, Derl1, Gm7086, Cyp2d36-ps, Cyp2d26, Gxylt1, Pus7l, Irak4, Abat, Gm15868, Gm49538, Fetub, Pcyt1a, Gm26769, E130310I04Rik, Gm49653, Gm49600, Gm49567, Stxbp5l, Hgd, Plcxd2,
1700022E09Rik, Pou1f1, Mrpl39, Mrps6, Slc5a3, Gm49711, Gm49798, ENSMUSG00000089525, Zfp960, Pkd1, Ube2i, Cuta, Gm49802, ENSMUSG00000117301, Cmtr1, Gm50226, Marchf2, C4b, Gtf2h4, Mir1894, H2-T10, ENSMUSG00000092277, Gtpbp2, Gm22978, Pp2d1,
Gm26749, Usp14, Rprd1a, Nrep, Gm10549, Sema6a, Tnfaip8, Snx24, Lmnb1, Rps15-ps3, St8sia3os, Psmg2, Cep76, ENSMUSG00000117767, ENSMUSG00000117717, Zfp236, ENSMUSG00000118012, Gm37216, Cndp2, Esrra, Bscl2, Fads2, Fam111a, Carnmt1, Gm20616,
Ranbp6, Lipm, Pank1, Cyp2c53-ps, Lcor, Frat1, Gm16541, Hif1an, Fbxw4, Npm3, Gm15491, As3mt, 4833407H14Rik, Eif3a, Frmd4a, ENSMUSG00000089576, Gm13421, Sh3glb2, Ptpa, ENSMUSG00000106994, Gpr21, Rif1, Cacnb4, Gm13574, Baz2b,
B3galt1, Abcb11, Bbs5, Selenoh, Timm10, Slc43a1, Ckap5, Fibin, Actc1dt, Ccdc32, Zfp106, Trim69, Sqor, Stard7, Anapc1, Tmem87b, A730036I17Rik, Stk35, Rnf24, Gm26165, Gm11688, Ctnnbl1, Ttpal, Acot8, Zswim3,
Gm20721, 4930555M17Rik, Tnik, Gm37652, Zfp639, Mfn1, Bltp1, Jade1, Gm10985, Rnf13, Gm17951, Pfn2, Gm50014, ENSMUSG00000093226, ENSMUSG00000103304, Gm43768, Pip5k1a, ENSMUSG00000104646, ENSMUSG00000049231, Gm43746, Gm43108, Gm43107, Gm5710, Gbp3, Lmo4,
Prkacb, Adgrl2, Gm24016, Nsmaf, Gm37386, Gm11855, Usp45, ENSMUSG00000094959, ENSMUSG00000095871, Mir5123, Reck, 1700055D18Rik, Ecpas, Mup20, Zfp618, Atp6v1g1, Klhl9, Gm26566, Stil, Gm12857, ENSMUSG00000065409, ENSMUSG00000105585, Yars1, ENSMUSG00000077323, Gm28872

Transcription factor: Onecut1 (one cut domain, family member 1)
